Gene set: PGF
Species: Homo sapiens
Database: Harmonizome dataset Guide to Pharmacology Chemical Ligands of Receptors
Link: http://www.guidetopharmacology.org/GRAC/LigandDisplayForward?ligandId=1884
Set type: ligand (chemical)
Association: receptor-ligand (chemical) associations by expert curation
Measurement: association by literature curation

Genes (8):
PTGER2, PTGFR, PTGDR2, TBXA2R, PTGDR, PTGER4, PTGER3, PTGER1
